# RNA polymerase II general transcription initiation factor activity

Organism: Sus scrofa
Source: Gene Ontology annotations
Aspect: molecular function
Evidence codes: IBA biological aspect of ancestor; IEA electronic annotation

A general transcription initiation factor activity that contributes to transcription start site selection and transcription initiation of genes transcribed by RNA polymerase II. The general transcription factors for RNA polymerase II include TFIIB, TFIID, TFIIE, TFIIF, TFIIH and TATA-binding protein (TBP). In most species, RNA polymerase II transcribes all messenger RNAs (mRNAs), most untranslated regulatory RNAs, the majority of the snoRNAs, four of the five snRNAs (U1, U2, U4, and U5), and other small noncoding RNAs. For some small RNAs there is variability between species as to whether it is transcribed by RNA polymerase II or RNA polymerase III. However there are also rare exceptions, such as Trypanosoma brucei, where RNA polymerase I transcribes certain mRNAs in addition to its normal role in rRNA transcription.

Genes annotated directly (3):
- CCNH (cyclin H): contributes to, IEA
- TAF12 (TATA-box binding protein associated factor 12): contributes to, IEA
- TAF6 (TATA-box binding protein associated factor 6): contributes to, IBA | enables, IEA

Genes annotated directly: enables, IEA (9):
A0A287BPL9, GTF2A1, GTF2B, GTF2E1, SLC2A12, SNAPC2, SNAPC4, SNAPC5, TAF6L

Genes annotated directly: enables, IBA (7):
- A0A286ZZK3
- TBP (TATA-box binding protein)
- TBPL2 (TATA-box binding protein like 2)
- BRF2 (BRF2 RNA polymerase III transcription initiation factor subunit)
- A0A287B4W4
- GTF2H2C (GTF2H2 family member C)
- A0A287ARI6

Genes annotated directly: contributes to, IBA (8):
- TAF7L (TATA-box binding protein associated factor 7 like)
- TAF2 (TATA-box binding protein associated factor 2)
- TAF9B (TATA-box binding protein associated factor 9b)
- A0A8W4FA63
- TAF4B (TATA-box binding protein associated factor 4b)
- TAF9 (TATA-box binding protein associated factor 9)
- TAF11 (TATA-box binding protein associated factor 11)
- A0A8W4FLZ6

Genes annotated directly: enables, IBA; IEA (5):
- DR1 (down-regulator of transcription 1)
- GTF2E2 (general transcription factor IIE subunit 2)
- GTF2F1 (general transcription factor IIF subunit 1)
- GTF2H3 (general transcription factor IIH subunit 3)
- GTF2H4 (general transcription factor IIH subunit 4)

Genes annotated directly: contributes to, IBA; IEA (4):
TAF10, TAF4, TAF5, TAF7

Identifier: GO:0016251
Synonyms: basal RNA polymerase II transcription factor activity; general RNA polymerase II transcription factor activity; GTF2 activity
Parent terms: is a general transcription initiation factor activity
